Organism: Gallus gallus
Source: Gene Ontology annotations
Aspect: biological process
Evidence codes: IBA biological aspect of ancestor; IEA electronic annotation

Genes annotated directly (1):
- SKA3 (spindle and kinetochore associated complex subunit 3): involved in, IEA

Genes annotated directly: involved in, IBA (5):
- GAS2L2 (growth arrest specific 2 like 2)
- LOC121108481 (spindle and kinetochore-associated protein 1-like)
- MAPRE2 (microtubule associated protein RP/EB family member 2)
- MAPRE3 (microtubule associated protein RP/EB family member 3)
- SKA1 (spindle and kinetochore associated complex subunit 1)

Genes annotated directly: involved in, IEA; IBA (4):
STMN1, STMN2, STMN3, STMN4

Further genes annotated to more specific terms (43):
LOC100859468, FGF13, CIB1, MAP1S, CAMSAP2, TBCD, AKAP9, SLAIN1, KIF21A, INPP5J, TPX2, CLASP2, GIT1, CDH5, APC2, HDGFRP3, NME7, NUMA1, TTBK2, TUBB2B, MAP1B, DRG1, CKAP2, CLIP1, MAP1A,
MAPRE1, PAK1, PRUNE1, NAV3, ARHGEF2, GBA2, FAM179B, ABL1, SLAIN2, APC, SPAST, CLASP1, TAOK1, CAMSAP1, FES, CDK5RAP2, ATXN7, BMERB1

GO term: regulation of microtubule polymerization or depolymerization
Any process that modulates the frequency, rate or extent of microtubule polymerization or depolymerization by the addition or removal of tubulin heterodimers from a microtubule.
Identifier: GO:0031110
Parent terms: is a regulation of microtubule cytoskeleton organization
Regulates: regulates microtubule polymerization or depolymerization
Child terms with annotated genes: negative regulation of microtubule polymerization or depolymerization (23); positive regulation of microtubule polymerization or depolymerization (16); regulation of microtubule polymerization (27); regulation of microtubule depolymerization (23)
